Organism: Homo sapiens
Source: Enrichr library GO Biological Process 2026
Set type: genes annotated to a Gene Ontology biological process
Resource: http://www.geneontology.org/

Genes (21):
AKT1 ARRB2 BEGAIN CHRNA3 CHRNA7 DRD2 GRID2 GRIN1 GRIN2A GRIN2B GRIN2C GRIN2D GSK3A GSK3B LRRK2 MEF2C MET MPP2 NPAS4 NPFF RAB3GAP1

Gene set: Excitatory Postsynaptic Potential (GO:0060079)
